MAPK3 (mitogen-activated protein kinase 3)
Homo sapiens, KEA3, prePPI library

Content: binding partners predicted by PrePPI

Interacting proteins (1514):
AAK1, ABCC5, ABL1, ABL2, ABR, ABRA, ABTB1, ACAP1, ACAP2, ACBD6, ACP2, ACP5, ACTN1, ACTN2, ACTN3, ACTN4, ACVR1, ACVR1B, ACVR1C, ACVR2A, ACVR2B, ACVRL1, ADAM15, ADAM17, ADD1,
ADRB2, AGAP1, AGAP11, AGAP2, AGAP3, AGAP5, AGAP7P, AGER, AGO2, AIDA, AKIRIN2, AKR1C1, AKT1, AKT2, AKT3, AKTIP, ALDH2, ALK, ALX1, ALX3, ALX4, AMFR, AMHR2, AMOT, ANK1,
ANK2, ANKEF1, ANKFY1, ANKHD1, ANKK1, ANKLE2, ANKMY1, ANKMY2, ANKRA2, ANKRD1, ANKRD11, ANKRD13A, ANKRD13B, ANKRD13C, ANKRD16, ANKRD17, ANKRD2, ANKRD23, ANKRD24, ANKRD26, ANKRD28, ANKRD29, ANKRD30A, ANKRD30B, ANKRD31,
ANKRD34A, ANKRD34B, ANKRD35, ANKRD36B, ANKRD37, ANKRD39, ANKRD40, ANKRD42, ANKRD49, ANKRD52, ANKRD55, ANKRD6, ANKRD63, ANKRD65, ANKRD66, ANKRD9, ANKS1A, ANKS1B, ANKS3, ANKS4B, ANKZF1, AP1M1, AP1S1, AP2A1, AP2M1,
AP2S1, APBB1, APOA1, APOL2, ARAF, ARFGAP2, ARFGEF2, ARFGEF3, ARFIP2, ARFRP1, ARHGAP1, ARHGAP29, ARHGAP4, ARHGAP6, ARHGDIA, ARHGDIB, ARHGEF1, ARHGEF10, ARHGEF10L, ARHGEF16, ARHGEF17, ARHGEF18, ARHGEF19, ARHGEF2, ARHGEF28,
ARHGEF37, ARHGEF38, ARHGEF4, ARHGEF5, ARHGEF6, ARHGEF7, ARHGEF9, ARL8A, ARPC4, ARRB1, ARRB2, ASB1, ASB10, ASB11, ASB12, ASB13, ASB14, ASB18, ASB4, ASB5, ASB6, ASB7, ASB8, ASNS, ASPG,
ASZ1, ATF2, ATF6, ATF7IP, ATG10, ATM, ATP1A1, ATP5F1A, ATP5F1B, ATP6V0A1, ATP6V0A2, ATP6V0A4, ATP6V0C, ATP6V1A, ATP6V1B2, ATP7A, AURKA, AURKC, AVPR2, AXL, BAG3, BAG6, BARD1, BARX2, BAZ1B,
BCL2, BCL3, BCL6, BCOR, BCORL1, BCR, BMP1, BMP2, BMP3, BMP5, BMP6, BMP7, BMP8A, BMPR1A, BMPR1B, BMPR2, BMX, BRAF, BRCA1, BRD4, BRF1, BRSK1, BRSK2, BTBD10, BTK,
BTRC, BUB1, C1QBP, CABLES1, CABLES2, CALML3, CAMK1, CAMK1D, CAMK1G, CAMK2A, CAMK2B, CAMK2D, CAMK2G, CAMKK1, CAMKK2, CAMKV, CAMP, CAMTA1, CAMTA2, CARD11, CARD9, CARM1, CASKIN1, CASKIN2, CASP10,
CASP8, CASP9, CAV1, CBX1, CBX3, CBX5, CC2D1A, CCDC47, CCDC6, CCK, CCKBR, CCNA1, CCNA2, CCNB1, CCNB2, CCNB3, CCNC, CCND1, CCND2, CCND3, CCNE1, CCNE2, CCNF, CCNG1, CCNG2,
CCNH, CCNI, CCNI2, CCNK, CCNO, CCNP, CCNQ, CCNT1, CCNT2, CCNY, CCNYL1, CCNYL3, CCT2, CCT4, CCT5, CCT7, CD14, CDC14B, CDC23, CDC25C, CDC37, CDC42, CDC42BPA, CDC42BPB, CDC42BPG,
CDK1, CDK10, CDK11A, CDK11B, CDK13, CDK14, CDK16, CDK17, CDK18, CDK2, CDK20, CDK3, CDK4, CDK5, CDK5R1, CDK5R2, CDK6, CDK7, CDK8, CDK9, CDKL1, CDKL2, CDKL3, CDKL5, CDKN2A,
CDKN2B, CDKN2D, CDX1, CDX2, CDX4, CEBPB, CELF1, CFL1, CHEK1, CHEK2, CHGB, CHRNA4, CHRNB2, CHUK, CIITA, CILK1, CIT, CKS1B, CLIP3, CLK1, CLK2, CLK3, CLK4, CLTC, CNKSR1,
CNPPD1, CNR2, CNTD1, COBL, COL1A1, COPB1, COQ8A, COQ8B, CPXM1, CREB3L2, CREBBP, CREM, CRK, CRKL, CRP, CSF1R, CSK, CSNK1A1, CSNK1A1L, CSNK1D, CSNK1E, CSNK1G1, CSNK1G2, CSNK1G3, CSNK2A1,
CSNK2A2, CSNK2A3, CSNK2B, CSTF1, CSTF2T, CTNNB1, CTNNBIP1, CTTN, CUEDC2, CUL1, CUL3, CUL4A, CUL4B, CUL5, CYTH1, CYTH2, CYTH3, CYTH4, DAP, DAPK1, DAPK2, DAPK3, DBNL, DCC, DCLK1,
DCLK2, DCLK3, DCP1A, DCUN1D1, DDB1, DDR1, DDR2, DDX3X, DEDD, DEDD2, DERL1, DERL2, DERL3, DGCR8, DGKZ, DHPS, DHRS7B, DICER1, DIPK1B, DLG1, DLG4, DLX1, DLX2, DLX5, DLX6,
DMPK, DNAJA1, DNAJA2, DNAJA3, DNAJA4, DNMBP, DOCK1, DOK1, DOK3, DUSP1, DUSP10, DUSP16, DUSP2, DUSP3, DUSP4, DUSP5, DUSP6, DUSP7, DUSP8, DUSP9, DYNC1H1, DYNC1I2, DYNLL2, DYRK1A, DYRK1B,
DYRK2, DYRK3, DYRK4, DZANK1, E2F4, EDF1, EEF1A2, EEF1B2, EEF1G, EEF2, EFNB2, EGFR, EGLN1, EHMT2, EIF2AK1, EIF2AK2, EIF2AK3, EIF2AK4, ELK1, ELK4, ELMO1, ELOB, EMSY, EP300, EPB41,
EPB41L5, EPHA1, EPHA10, EPHA2, EPHA3, EPHA4, EPHA5, EPHA6, EPHA7, EPHA8, EPHB1, EPHB2, EPHB3, EPHB4, EPHB6, EPOR, ERBB2, ERBB3, ERBB4, ERCC2, ERN1, ERN2, ERO1A, ESPN, ESPNL,
ESR1, ESRRA, ETS1, ETV1, EVC, EYA3, F2R, FARP1, FARP2, FARSA, FASN, FBXO31, FBXW7, FCGR2B, FEM1A, FEM1B, FEM1C, FEN1, FER, FERMT2, FES, FGD2, FGD3, FGD5, FGF18,
FGFR1, FGFR2, FGFR3, FGFR4, FGR, FHL2, FKBP1A, FKBP1B, FKBP2, FKBP4, FKBP8, FLNA, FLT1, FLT4, FNDC1, FOS, FOXA1, FOXJ1, FOXO4, FOXP2, FOXS1, FRK, FYN, FZR1, G3BP2,
GAB1, GAB2, GABPB1, GABPB2, GAK, GALE, GAPDH, GATA1, GATA2, GATA3, GATA4, GATA5, GBF1, GDF5, GEMIN5, GFPT1, GH1, GHR, GIT1, GIT2, GJA1, GLI2, GLI3, GLUL, GMFB,
GNA11, GNA12, GNA13, GNAI2, GNAS, GNB1, GNB2, GNB3, GNB4, GORASP2, GPANK1, GPS2, GRAP, GRAP2, GRB2, GRIN1, GRIN2B, GRIN2D, GRK1, GRK2, GRK3, GRK4, GRK5, GRK6, GRK7,
GRM1, GSC, GSE1, GSK3A, GSK3B, GSTM3, GTF2A2, GTF2B, GTF2F1, GTF2I, GTF2IRD1, GTPBP4, GUCY2D, H2AC4, H2AX, H4C16, HACD3, HACE1, HADH, HASPIN, HCFC1, HCK, HCLS1, HDAC1, HDAC2,
HDAC4, HDAC5, HDAC6, HDAC7, HECTD1, HERPUD1, HGS, HIF1A, HIPK1, HIPK2, HIPK3, HIPK4, HLX, HMGB2, HMMR, HNF4A, HNRNPK, HNRNPR, HOXA11, HOXA2, HOXA3, HOXA5, HOXA6, HOXA7, HOXB1,
HOXB2, HOXB3, HOXB5, HOXB6, HOXB7, HOXB8, HOXB9, HOXC4, HOXC5, HOXC6, HOXC8, HOXD1, HOXD10, HOXD11, HOXD12, HOXD3, HOXD4, HRAS, HSF1, HSF4, HSP90AA1, HSP90AB1, HSPA1L, HSPA2, HSPA4,
HSPA5, HSPA8, HSPB8, HSPD1, HTR2A, HTRA2, HTT, ICMT, ID2, IER3, IFI16, IFNG, IGF1R, IKBKB, IKBKE, IKBKG, IL10, IL10RA, IL12B, IL17F, IL1A, ILK, ILKAP, IMPDH1, ING4,
INPPL1, INSR, INVS, IP6K3, IPO7, IQGAP1, IQGAP3, IQSEC1, IQSEC2, IQSEC3, IRAK1, IRAK2, IRAK3, IRAK4, IRS2, ITCH, ITGA2, ITK, ITSN1, ITSN2, JAK1, JAK2, JAK3, JUN, JUND,
JUP, KALRN, KANK2, KANK3, KAT2A, KAT5, KAZALD1, KCNIP3, KCNJ8, KCNN1, KCTD13, KDM1A, KDR, KIDINS220, KIRREL2, KLF10, KLF2, KLF4, KPNB1, KRAS, KRIT1, KRT8, KSR1, KSR2, L3MBTL3,
LAMB1, LAMB3, LAMTOR3, LASP1, LATS1, LATS2, LBP, LCK, LDLRAP1, LEF1, LGALS3, LHX3, LHX9, LIG1, LIMK1, LIMK2, LIN28A, LIN28B, LIPE, LMNA, LMNB2, LMTK1, LMTK2, LRPAP1, LRRK1,
LRRK2, LTC4S, LTN1, LXN, LYN, MACROH2A1, MADD, MAGEA11, MAGED1, MAK, MAP1B, MAP1S, MAP2K1, MAP2K2, MAP2K3, MAP2K4, MAP2K5, MAP2K6, MAP2K7, MAP3K1, MAP3K10, MAP3K11, MAP3K12, MAP3K13, MAP3K14,
MAP3K19, MAP3K2, MAP3K20, MAP3K3, MAP3K4, MAP3K5, MAP3K6, MAP3K7, MAP3K8, MAP3K9, MAP4K1, MAP4K2, MAP4K3, MAP4K4, MAP4K5, MAPK1, MAPK10, MAPK11, MAPK12, MAPK13, MAPK14, MAPK15, MAPK3, MAPK4, MAPK7,
MAPK8, MAPK8IP1, MAPK8IP3, MAPK9, MAPKAPK2, MAPKAPK3, MAPKAPK5, MARK1, MARK2, MARK3, MARK4, MAST1, MAST2, MAST3, MAST4, MATK, MAVS, MBP, MCF2L, MELK, MEN1, MERTK, METAP2, METTL2B, MGST1,
MIB1, MIDEAS, MIF, MINK1, MIXL1, MKNK1, MKNK2, MMS19, MORF4L2, MPHOSPH8, MRAS, MSH6, MSN, MST1R, MSX1, MSX2, MTMR12, MTMR3, MTPN, MUS81, MUSK, MYC, MYL12A, MYL12B, MYL9,
MYLK, MYLK2, MYLK3, MYLK4, MYO3B, MYOG, NAB2, NACA, NCKIPSD, NCOA3, NEDD4L, NEK1, NEK10, NEK11, NEK2, NEK3, NEK4, NEK5, NEK6, NEK7, NEK8, NEK9, NF1, NFE2L2, NFKB2,
NFKBIA, NFKBIB, NFKBID, NFKBIL1, NFKBIZ, NGF, NGFR, NIM1K, NISCH, NKIRAS2, NLK, NMD3, NME1, NME3, NME4, NME6, NOD2, NOG, NONO, NOS3, NOTCH1, NOTCH2, NOTCH3, NOTCH4, NPR1,
NR0B1, NR2F6, NRARP, NRAS, NRBP1, NRBP2, NTMT1, NTRK1, NTRK3, NUAK1, NUAK2, NUDT12, NUDT21, NUP153, NUP58, OBSCN, OPRD1, OPRM1, ORC6, OS9, OSTF1, OTOR, OXSR1, OXT, P2RX7,
P2RY2, PABPC1, PABPC4, PACS1, PACS2, PAK1, PAK2, PAK3, PAK4, PAK5, PAK6, PAM16, PAPSS1, PARP1, PARP2, PASK, PAX7, PBK, PBX1, PC, PCBP2, PCBP3, PCF11, PCGF2, PDCD6IP,
PDE6G, PDGFRA, PDGFRB, PDLIM7, PDPK1, PDPK2P, PEA15, PEAK1, PEDS1, PELI1, PENK, PEX14, PFKFB1, PFKFB2, PFKFB4, PFKM, PFN1, PHB2, PHF3, PHKG1, PHKG2, PHLDA3, PICK1, PIH1D1, PIK3R1,
PIK3R4, PIM1, PIM2, PIM3, PINK1, PITX1, PKD1, PKDCC, PKM, PKMYT1, PKN1, PKN2, PKN3, PLA2G6, PLAT, PLCB1, PLCB2, PLCB4, PLCG1, PLCG2, PLD1, PLD2, PLEKHG2, PLEKHG3, PLEKHG4B,
PLEKHG5, PLEKHH3, PLK1, PLK2, PLK3, PLK4, PML, PNCK, PNKD, PNKP, PNPLA6, POLR2E, POMK, POTEE, POTEF, POTEJ, POU2F3, PPARA, PPARG, PPARGC1A, PPM1A, PPM1B, PPP1CA, PPP1R12A, PPP1R12B,
PPP1R12C, PPP1R13B, PPP1R15A, PPP1R15B, PPP1R16A, PPP1R27, PPP2CA, PPP2CB, PPP2R1A, PPP2R2A, PPP2R5C, PPP5C, PRDX2, PRDX3, PREX1, PRKAA1, PRKAA2, PRKAB1, PRKACA, PRKACB, PRKACG, PRKAR1B, PRKCA, PRKCB, PRKCD,
PRKCE, PRKCG, PRKCH, PRKCI, PRKCQ, PRKCZ, PRKD1, PRKD2, PRKD3, PRKG1, PRKG2, PRKN, PRKRA, PRKX, PRKY, PRMT7, PROK2, PRP4K, PRPF8, PRRX1, PRRX2, PSD, PSD4, PSEN1, PSKH1,
PSKH2, PSMA3, PSMB7, PSMC3, PSMD1, PSMD10, PSMD11, PSMD4, PTAFR, PTEN, PTGDR, PTGS2, PTK2, PTK2B, PTK6, PTP4A3, PTPN1, PTPN11, PTPN14, PTPN18, PTPN2, PTPN21, PTPN23, PTPN3, PTPN5,
PTPN7, PTPN9, PTPRA, PTPRB, PTPRC, PTPRE, PTPRG, PTPRJ, PTPRK, PTPRO, PTPRR, PWWP2B, PXK, PXN, PYDC1, RAB10, RAB11A, RAB11B, RAB12, RAB1B, RAB35, RAB37, RAB3A, RAB3D, RAB40C,
RAB43, RAB4A, RAB4B, RAB5A, RAB5B, RAB5C, RAB6A, RAB7A, RAB8B, RABL6, RAC1, RAC2, RAC3, RACK1, RAD1, RAD21, RAD23A, RAD23B, RAD50, RAF1, RAI14, RALA, RALB, RALGDS, RANBP2,
RAP2A, RAP2B, RAPGEF1, RARA, RARG, RASA1, RASA3, RASGRF1, RASL12, RASSF1, RBCK1, RBL1, RBM26, RBM3, RBM38, RBM4, RCAN1, RCOR1, RELA, RET, RETREG1, REXO1, RFC1, RFC2, RFC4,
RFXANK, RGL2, RHOA, RHOB, RHOBTB2, RHOC, RHOD, RHOF, RHOG, RHOJ, RHOT1, RHOT2, RHOU, RIOK1, RIOK3, RIPK1, RIPK2, RIPK3, RNASEL, RND1, RND2, RND3, RNF114, RNF216, RNF25,
RNF31, RNF5, ROCK1, ROCK2, ROR1, ROR2, ROS1, RPA1, RPA2, RPS3, RPS6KA1, RPS6KA2, RPS6KA3, RPS6KA4, RPS6KA5, RPS6KA6, RPS6KB1, RPS6KB2, RPS6KC1, RPTOR, RRAGA, RRAGC, RRAS, RREB1, RSF1,
RTKN, RTN4, RUNDC3A, RUVBL1, RUVBL2, RXRA, RYK, SATB2, SCAND1, SCRIB, SCYL1, SCYL2, SDCBP, SF3A1, SF3B2, SFN, SFPQ, SFRP2, SGK1, SGK3, SGSM3, SGTA, SH2B2, SH2D3A, SH2D3C,
SHANK1, SHANK2, SHC1, SHC2, SHC3, SHOC2, SIAH2, SIGIRR, SIK1, SIK2, SIK3, SIN3A, SIPA1L2, SIRT1, SIRT2, SIRT6, SIX1, SKI, SLC25A4, SLC25A5, SLC25A6, SLC30A9, SLC9A1, SLF1, SLK,
SLX4, SMAD1, SMAD2, SMAD3, SMARCA4, SMARCB1, SMC1A, SMC3, SMURF1, SNCA, SNCG, SND1, SNIP1, SNX1, SOCS1, SOCS3, SOD1, SORBS3, SOS2, SOWAHC, SOX5, SOX6, SOX9, SP1, SP100,
SPATA13, SPEG, SPHK1, SPIB, SPTAN1, SQSTM1, SRC, SRCAP, SREBF1, SREBF2, SRF, SRMS, SRPK1, SRPK2, SRPK3, SRRT, SSRP1, STAB2, STAR, STAT1, STAT2, STAT3, STAT5A, STAT5B, STAT6,
STK11, STK16, STK17B, STK24, STK25, STK26, STK3, STK32B, STK32C, STK33, STK36, STK38, STK38L, STK39, STK4, STK40, STMN1, STMN2, STMN3, STRADA, STUB1, STYK1, SUMO1, SUPT6H, SYK,
SYMPK, SYN1, SYNE2, TACR1, TAF4, TAF6, TAGLN2, TAL1, TAL2, TANC1, TAOK2, TAOK3, TARBP2, TARS1, TBC1D20, TBCK, TBP, TBPL2, TBX3, TCF3, TCF7L2, TCIRG1, TCP1, TEAD3, TEAD4,
TEC, TEK, TESK2, TEX14, TFDP1, TFDP3, TGFB1, TGFBR1, TGFBR2, TGIF1, TH, THBD, THRA, TIAL1, TIAM1, TICAM1, TIE1, TLK1, TLK2, TLR2, TLR3, TLR4, TLR6, TNFAIP1, TNFSF11,
TNIK, TNK1, TNK2, TNKS, TNKS2, TNNI3K, TOP1, TOP2A, TOP2B, TOR1A, TOR1B, TP53, TP53BP1, TP53BP2, TPM2, TRAF1, TRAF2, TRAF4, TRAF5, TRAF6, TRANK1, TRIB1, TRIB2, TRIB3, TRIM54,
TRIO, TRPA1, TRPS1, TRPV5, TSC2, TSG101, TSSK1B, TSSK2, TSSK4, TSSK6, TTC27, TTC9C, TTYH3, TUBA1B, TUBB2A, TUBB3, TUFM, TUT4, UACA, UBA1, UBALD1, UBC, UBE2A, UBE2B, UBE2I,
UBE2V1, UBE2V2, UBL4A, UBQLN2, UBR4, UBR5, UBTF, UCKL1, UFD1, ULK1, ULK2, ULK3, UNC119, UNC13D, UNCX, UPF1, UQCR10, USH1G, USO1, USP10, USP7, VAPB, VARS1, VAT1, VAV1,
VAV2, VAV3, VBP1, VCP, VDAC1, VDR, VPS52, VRK1, VRK2, VRK3, VTA1, VTN, WASL, WDR43, WDR48, WDR83, WFS1, WNK2, WWOX, WWP1, WWP2, XPO1, XRCC1, YBX2, YBX3,
YOD1, YWHAB, YWHAE, YWHAG, YWHAH, YWHAQ, YWHAZ, ZAP70, ZC3HC1, ZDHHC13, ZDHHC17, ZEB2, ZNF219, ZNF7
